GLA (Homo sapiens): relations recorded in curated interaction databases

GLA interacts with ALDH7A1 (BioGRID) [PMID 22863883]; ALG11 (BioGRID) [PMID 33961781]; ARHGAP24 (BioGRID) [PMID 36168627]; CANX (IntAct/BioGRID) [PMID 29568061, 35271311]; CAPN1 (BioGRID) [PMID 22863883]; CLEC16A (BioGRID) [PMID 36538041]; CNDP2 (BioGRID) [PMID 22863883]; CNOT11 (IntAct/BioGRID) [PMID 27173435]; CNOT2 (IntAct/BioGRID) [PMID 27173435]; CNOT6 (IntAct/BioGRID) [PMID 27173435]; CUL3 (BioGRID) [PMID 35563538]; DDX17 (BioGRID) [PMID 35831314]; DEPDC5 (BioGRID) [PMID 33961781]; DPP4 (BioGRID) [PMID 34709727]; EGLN3 (BioGRID) [PMID 26972000]; EIF4H (BioGRID) [PMID 22863883]; EIF5 (BioGRID) [PMID 22863883]; FAM20C (BioGRID) [PMID 32149426]; FBXO6 (BioGRID) [PMID 22268729, 32409323]; G3BP2 (BioGRID) [PMID 35271311]; G6PD (BioGRID) [PMID 22863883]; GABARAP (IntAct) [PMID 20562859]; GBP2 (BioGRID) [PMID 22863883]; GNS (BioGRID) [PMID 22863883]; HLA-DRA (BioGRID) [PMID 33961781].
GLA interacts with HNF1A (BIND) [PMID 14988562]; HNF4A (BIND) [PMID 14988562]; IGF1R (IntAct/BioGRID) [PMID 35384245]; IGF2R (IntAct) [PMID 21949853]; INSR (IntAct/BioGRID) [PMID 35384245]; LAMP1 (IntAct/BioGRID) [PMID 29568061]; LMBR1L (BioGRID) [PMID 31073040]; LRP2 (IntAct) [PMID 21949853]; LRRK2 (BioGRID) [PMID 31046837]; MARCHF4 (BioGRID) [PMID 32614325]; MAT2B (BioGRID) [PMID 22863883]; MET (IntAct/BioGRID) [PMID 35384245]; NPRL2 (BioGRID) [PMID 33961781]; NPRL3 (BioGRID) [PMID 33961781]; NTRK3 (IntAct/BioGRID) [PMID 35384245]; OGT (BioGRID) [PMID 32994395]; ONECUT1 (BIND) [PMID 14988562]; OTUD4 (IntAct/BioGRID) [PMID 19615732]; PGD (BioGRID) [PMID 22863883]; PRKN (BioGRID) [PMID 35256949]; PTPN18 (BioGRID) [PMID 27432908]; RC3H1 (BioGRID) [PMID 23663784]; RC3H2 (BioGRID) [PMID 23663784]; RDH14 (BioGRID) [PMID 33961781]; RIPK4 (IntAct/BioGRID) [PMID 26972000].
GLA interacts with RNPEP (BioGRID) [PMID 35831314]; SEC61B (BioGRID) [PMID 34079125]; SORT1 (IntAct) [PMID 21949853]; SPDYE4 (IntAct) [PMID 35016035]; TAF1 (BIND) [PMID 12808131]; TERT (BioGRID) [PMID 23741361]; TGOLN2 (BioGRID) [PMID 35696571]; TMEM106B (BioGRID) [PMID 33545068]; TMEM205 (BioGRID) [PMID 33961781]; TMPRSS11B (BioGRID) [PMID 34709727]; TMPRSS2 (BioGRID) [PMID 34709727]; TMPRSS4 (BioGRID) [PMID 34709727]; TYRO3 (IntAct/BioGRID) [PMID 35384245]; ZNF622 (BioGRID) [PMID 22863883].